Organism: Saccharomyces cerevisiae
Source: TFLink, small-scale evidence

Targets (3):
- FLO11 (Flo11p): chromatin immunoprecipitation array,tag visualisation by enzyme assay [Yeastract]; PMID 15466424, 16449570, 24170807
- SPI1 (Spi1p): northern blot [Yeastract]; PMID 22610976, 24170807
- ERG11 (sterol 14-demethylase): chromatin immunoprecipitation array,tag visualisation by enzyme assay [Yeastract]; PMID 15343339, 16449570, 24170807, 26448198

Transcription factor: PHD1 (Phd1p)
